# GO0048675 axon extension

Organism: Homo sapiens
Source: miEAA, miRWalk GO mature

microRNAs (18):
hsa-miR-1-3p, hsa-miR-10a-5p, hsa-miR-10b-5p, hsa-miR-122-5p, hsa-miR-128-3p, hsa-miR-148b-3p, hsa-miR-155-5p, hsa-miR-16-5p, hsa-miR-185-5p, hsa-miR-186-5p, hsa-miR-193b-3p, hsa-miR-320a-3p, hsa-miR-335-5p, hsa-miR-378a-3p, hsa-miR-423-5p, hsa-miR-484, hsa-miR-615-3p, hsa-miR-744-5p
